Organism: Rattus norvegicus
Source: PTMsigDB
Category: kinase substrate sites curated by PhosphoSitePlus

Substrates and sites (1):
- Dlg1 (discs large MAGUK scaffold protein 1): S122; T209; S442; S447; S158; S431

Kinase: P38G/Mapk12
